GO term: regulation of homologous chromosome segregation
Species: Candida dubliniensis CD36
Database: Gene Ontology annotations
Description: Any process that modulates the rate, frequency, or extent of homologous chromosome segregation, the cell cycle process in which replicated homologous chromosomes are organized and then physically separated and apportioned to two sets during the first division of the meiotic cell cycle. Each replicated chromosome, composed of two sister chromatids, aligns at the cell equator, paired with its homologous partner; this pairing off, referred to as synapsis, permits genetic recombination. One homolog (both sister chromatids) of each morphologic type goes into each of the resulting chromosome sets.
Identifier: GO:0060629
Parent terms: is a regulation of chromosome segregation; is a regulation of reproductive process
Regulates: regulates homologous chromosome segregation
Child terms with annotated genes: regulation of linear element assembly (2)
Aspect: biological process
Evidence codes: IEA electronic annotation

Genes annotated directly (1):
- BUB1 (protein kinase): acts upstream of or within, IEA

Further genes annotated to more specific terms (2):
CDC28, HRR25
